hsa-miR-769-3p
Homo sapiens, Harmonizome dataset TargetScan Predicted Conserved microRNA Targets

Link: http://www.targetscan.org/cgi-bin/targetscan/vert_70/targetscan.cgi?mirg=hsa-miR-769-3p
Set type: microRNA
Association: target gene-microRNA associations predicted using conserved miRNA seed sequences
Measurement: association by computational motif search

Genes (101):
CCDC92, GAP43, RALY, PPIE, KDM4C, RNF175, CCDC22, SPRING1, HEY2, CSRNP2, PIP5K1A, POU2F3, C11orf58, TNFRSF1B, KCNA5, SLC25A32, TPBGL, SHPK, CCNG2, ISOC2, UCP2, PGK1, SP8, CCNJ, COMMD9,
SP7, MKLN1, SLC36A2, MYCL, MARCKS, PAK2, HP1BP3, EDN3, ABHD15, SDC4, EMILIN3, FRMPD4, LMO4, PBRM1, NPAS4, TSTD2, FNDC10, BUB3, STARD10, GSTA4, BRCA1, ATXN1L, TSPAN1, ZNF24, CTNNB1,
CUEDC2, GPBP1L1, HNRNPA0, STXBP5L, FLJ45513, KDSR, KPNA6, FOXP1, COPS2, HS3ST4, MXD4, MMAB, CBX2, SCML2, SRL, KCTD16, NOVA1, GRIA1, ZNF618, TINAGL1, TNPO1, SNPH, CLIP3, INSR, ST8SIA3,
SP1, MBOAT2, CLCC1, ZBTB4, CCSER2, KMT2D, LIN54, NPTX1, MYO10, TRARG1, LPCAT2, KCNN3, TTC28, SENP1, EPHA7, HIP1, ZBED4, PRR14L, KLHL18, ITCH, MAPK1, SRSF1, POU2F1, MBNL3, TRABD2B,
TMEM178B
